# immunodeficiency, developmental delay, and hypohomocysteinemia

Organism: Xenopus laevis
Source: Alliance of Genome Resources disease annotations
Evidence codes: IEA electronic annotation

An autosomal dominant intellectual developmental disorder characterized by immunodeficiency, mildly delayed psychomotor development, poor overall growth from infancy, and hypohomocysteinemia that has material basis in heterozygous mutation in the NFE2L2 gene on chromosome 2q31.

Associated genes (2):
- nfe2l2.L (NFE2 like bZIP transcription factor 2 L homeolog): implicated via orthology, IEA based on NFE2L2 (Hsa)
- nfe2l2.S (NFE2 like bZIP transcription factor 2 S homeolog): implicated via orthology, IEA based on NFE2L2 (Hsa)

Identifier: DOID:0070747
Synonyms: IMDDHH
Parent terms: is a autosomal dominant intellectual developmental disorder; is a primary immunodeficiency disease; is a Developmental Disabilities; is a amino acid metabolic disorder
